Phenotype: cup-shaped ears
Species: Mus musculus
Database: Mouse Genome Informatics, Mammalian Phenotype annotations of single-gene genotypes
Description: deeply concave appearance to the outer ear
Identifier: MP:0003735
Parent terms: is a abnormal ear shape

Genes whose perturbation gives this phenotype (1):
- Tcof1 (treacle ribosome biogenesis factor 1): Tcof1<tm1Mjd>/Tcof1<+> PMID:10888597
